Organism: Caenorhabditis elegans
Source: Gene Ontology annotations
Aspect: biological process
Evidence codes: IMP mutant phenotype

Genes annotated directly (1):
- lin-32 (Protein lin-32): involved in, IMP PMID:32665354

GO term: glial cell fate specification
The process in which a cell becomes capable of differentiating autonomously into a glial cell in an environment that is neutral with respect to the developmental pathway. Upon specification, the cell fate can be reversed.
Identifier: GO:0021780
Parent terms: is a cell fate specification; part of glial cell fate commitment
